POU6F1 (POU class 6 homeobox 1)
Homo sapiens, ChEA3 tissue library, brain

Content: genes co-expressed with the factor in samples of this tissue

Co-expressed genes (300):
KCNJ9, CBX7, FAIM2, STX1B, IQSEC3, JPH4, SYNGR1, CPLX2, PHYHIP, PACSIN1, SLC6A17, SCAMP5, DLG4, SLC12A5, SLC8A2, TMEM151B, RP5-1187M17.10, SLC17A7, SIRPA, PPP2R2C, CNTNAP1, NCDN, RUNDC3A, GABBR1, RPH3A,
SEPTIN5, SH3GL2, KIAA0513, RASGRF1, JPH3, FBXO41, DMTN, NDRG4, DIRAS1, CLSTN1, DNM1, EEF1A2, ENO2, KCNAB2, NPTX1, ATP6V1G2, PDZD4, GAS7, SLC6A1, TPPP, LYNX1, STXBP1, GNAO1, KIF5A, KNDC1,
CAMKK2, UNC5A, ATP1A3, MAPK8IP3, BRSK1, TOM1L2, IQSEC2, SCN2B, SLC6A7, MAP3K10, CAMTA2, SPOCK2, SNAP91, CAMK2B, ADAM11, FBXL16, KLC2, SYP, THRA, PITPNM3, GABRD, FAM131B, CLSTN3, PTK2B, SLC22A17,
KCNC3, SCN1B, DGKZ, HCN2, RAB3A, NPTXR, SNPH, KIFC2, NEURL1, IQSEC1, ATP2B2, GRAMD1B, PRKAR1B, TUBB4A, CDH22, MINK1, WBP2, CLIP3, GOLGA7B, PRKCG, PPP1R16B, HTR5A, SPRYD3, MEF2D, CAMKK1,
ABTB1, PPP2R5B, IGSF8, SYN1, TMEM59L, RAP1GAP, SPTBN2, TLE5, RNF112, RAPGEFL1, FKBP8, ATP1A1, SV2A, PSD, KCNK1, APBB1, MADD, KIF1A, SNAP25, ARHGEF25, ASPNAT, B3GAT1, GPR162, NDRG2, MAPRE3,
SYN2, NGEF, PRRT1, PI4KA, NCS1, AGAP2, SNCB, OGDHL, HPCAL4, HR, PRKCZ, GABARAPL1, SRCIN1, GRK2, NRXN2, ALDOC, LGI3, RAP1GAP2, NFIX, ARHGEF4, PPFIA4, MAPK8IP2, SULT4A1, PIP5K1C, BCL2L2,
BSN, GRIN1, TEF, GDI1, PRRT2, SHANK1, PRNP, MCF2L, MGLL, SYT7, GALNT9, PPP3R1, ZBTB4, CEP170B, AC255361.1, ITPK1, TNK2, SLC60A1, CAMK2A, COBL, RAB6B, PPP1R9B, RIMS3, NIPAL3, ZNF365,
DLGAP3, CALM3, PNMA8B, CACNA1I, ADORA1, YWHAH, ATP6V0A1, DNAJB2, FAM163B, CTSF, GRIN2C, TOLLIP, HID1, TMCC2, PPFIA3, KCNH3, RAB11FIP4, RTN1, NRN1, HAPLN4, ATP2B3, ST6GALNAC6, SEMA3G, VIPR1, SPTB,
LMTK3, SYNPO, NRGN, EPHB6, MAPK8IP1, FBXO44, ABHD8, YPEL3, KCNIP2, EPB41L1, KLF9, DIRAS2, MT-ND2, CA11, DLGAP1, AJM1, TTBK1, ADGRB2, MTSS2, DDN, CKMT1B, SLC25A23, NR1D1, ADGRL1, PHF24,
CEND1, CRY2, GABRG2, PRKCE, UNC13A, PANX2, ZER1, CADM3, JADE2, AGAP3, ARF3, CPLX1, LMTK1, PLCH2, THY1, RUSC2, ANKH, RTN3, RGS11, ABR, SHISA7, ATP1B2, DKK3, MAPT, SPOCK1,
DCTN1, MLLT6, ADAP1, ABCA2, ARHGDIG, CAMK2G, CHRD, HLF, CRHR1, CABP1, AIFM3, HPCA, KCNC1, ATP1A2, BEGAIN, RCAN2, NXPH3, CD99L2, CPE, CHGB, GIT1, KCNS1, LRTM2, GNG7, YPEL4,
ABLIM2, ARHGAP23, CRTC1, APLP1, NMNAT2, PSD2, PDE2A, FAM107A, ABCC8, TMEM130, TESPA1, VSNL1, DAB2IP, TSPOAP1, TMEM63C, PKD1, OLFM1, NSF, STX1A, CACNB1, TUBA4A, KCNJ4, CRACDL, OPCML, MICAL2
